# DNA-templated DNA replication

Organism: Xenopus tropicalis
Source: Gene Ontology annotations
Aspect: biological process
Evidence codes: IBA biological aspect of ancestor; IEA electronic annotation; ISS sequence or structural similarity

A DNA replication process that uses parental DNA as a template for the DNA-dependent DNA polymerases that synthesize the new strands.

Genes annotated directly (4):
- helb (helicase (DNA) B): acts upstream of or within, IEA | involved in, IBA
- mcmbp (minichromosome maintenance complex binding protein): acts upstream of or within, ISS (happens during mitotic S phase) | involved in, IBA
- pole2 (polymerase (DNA directed), epsilon 2, accessory subunit): acts upstream of or within, IEA | involved in, IBA
- wdhd1 (WD repeat and HMG-box DNA binding protein 1): acts upstream of or within, IEA | involved in, IBA

Genes annotated directly: acts upstream of or within, IEA (4):
gins4, poln, polq, orc6

Genes annotated directly: involved in, IBA (9):
chrac1, pold1, pole4, rfc2, rfc3, rfc4, rfc5, wdr18, wrnip1

Further genes annotated to more specific terms (56):
pole rnaseh2a mcm3 gins1 orc1 mcm6.2 cdc45 cdt1 tipin etaa1 noc3l pola1 donson gins3 LOC100493932 eme1 prim2 twnk mcm2 prim1 pold2 pold3 mus81 mcm7 LOC101735078
rad51 pola2 rrm1 rad50 topbp1 eme2 cdc6 cenps polg2 smarcal1 orc3 mms22l dna2 cenpx mcm6 rnaseh1 timeless polg orc4 traip orc5 tonsl zranb3 lig1 lig3
mcm4 zmcm3 pole3 mcm5 mcm10 fbh1

Identifier: GO:0006261
Synonyms: DNA-dependent DNA replication
Parent terms: is a DNA replication
Child terms with annotated genes: mitochondrial DNA replication (6); DNA replication, synthesis of primer (2); DNA replication initiation (23); DNA strand elongation involved in DNA replication (12); cell cycle DNA replication (15); DNA-templated DNA replication maintenance of fidelity (22)
